# Branchiootorenal syndrome

Organism: Homo sapiens
Source: Enrichr library Rare Diseases AutoRIF ARCHS4 Predictions
Set type: genes associated with a disease
Resource: https://amp.pharm.mssm.edu/geneshot/

Genes (200):
TBC1D9B, EVC, TOM1L2, TNFRSF12A, ARHGAP10, PTPN21, GYS1, KIF13A, SKI, CREB3L1, TAOK2, KIFC3, SNX19, SLC4A2, MAFK, LIMA1, NFE2L1, MAST2, NPLOC4, ITPKC, EP400, ATN1, DVL1, TENT4A, DLST,
GPR107, SYNPO, FLII, TNS1, TMEM63B, BAIAP2L1, KIRREL1, RRBP1, SYDE1, SUN1, LAMB2, MAP3K6, LRP1, LRP5, CTNNA1, MYO1C, SPSB1, CNOT12, DAPK3, PLXNA1, CTNND1, FAM149B1, PKD1P5, FZD1, AMOTL1,
FYCO1, NUMA1, MPRIP, EPAS1, TRIM8, TNXB, CAPN2, ZSWIM8, PDGFRB, SMAD3, ZDHHC5, PRKACA, PDLIM7, ITGB5, PARVA, CAPNS1, FAM13A, BCL9L, SH3PXD2A, CEP170B, TRIO, ACTN2, TNS2, TRIP10, PPP1R12C,
SMTN, ANAPC2, MXRA8, DENND2B, GAS6, SUPT6H, MVP, MFN2, CDC42BPB, HSPB6, ACADVL, WDTC1, YAP1, OBSCN, NHERF2, EGFLAM, LTBP4, LAMC1, EFEMP2, SH2D4A, LTBP3, LAMB1, TPCN1, ADCY6, PKDCC,
PLXNB2, PTPRM, ACTN4, ADAMTSL1, BCAR1, EPHA2, ANKRD52, SCAF1, MROH1, AKT1S1, TEAD3, PARD3, TRIM63, HDLBP, SPEG, LAMA5, CLIP1, CIC, NDST1, SHC1, TPM1, SCRIB, OGDH, PKD1P1, NFATC4,
INPPL1, ARHGEF17, SNX33, TRAK1, JPH2, RP11-958N24.1, CAVIN1, GPC1, RAB11FIP5, RAB3IL1, COL16A1, PACSIN3, TPM2, IRS1, TSPAN4, EHD2, MRC2, MAPKAP1, POFUT2, NFIC, LMO7, RHBDF1, GSN, KIF1C, INTS1,
TEAD1, MYOF, ARHGEF11, CAVIN3, TACC2, ITGA7, GIPC1, DVL3, EPS8L2, SLC39A13, PRSS23, PTPN23, PTK7, FKBP10, SLC12A4, TNRC18, CUEDC1, KANK2, FGFRL1, DAG1, SELENON, DYNC1H1, SETD7, INF2, GBF1,
PLEC, H6PD, ATP2A2, HMGXB3, ABL1, MAPKAPK2, ERF, KDM5C, DCAF6, SVIL, STEAP3, LZTS2, NCOR2, BAIAP2, SHB, NIBAN2, ZNF865, BOD1, ZBTB47, SORBS3, MEOX2, CDC42EP1, ADAM15, TSPAN9, CD151
